GO term: hemidesmosome
Species: Sus scrofa
Database: Gene Ontology annotations
Description: A cell-substrate junction (attachment structure) found in epithelial cells that links intermediate filaments to extracellular matrices via transmembrane complexes. In vertebrates, hemidesmosomes mediate contact between the basal side of epithelial cells and the basal lamina. In C. elegans, hemidesmosomes connect epithelial cells to distinct extracellular matrices on both the apical and basal cell surfaces.
Identifier: GO:0030056
Parent terms: is a cell-substrate junction
Aspect: cellular component
Evidence codes: IBA biological aspect of ancestor; IEA electronic annotation

Genes annotated directly (2):
- COL17A1 (collagen type XVII alpha 1 chain): is active in, IBA | located in, IEA
- DST (dystonin): is active in, IBA | located in, IEA

Genes annotated directly: located in, IEA (4):
PLEC, ITGB4, ERBIN, EPPK1
